Organism: Drosophila melanogaster
Source: Alliance of Genome Resources curated wild-type expression
Further genes annotated only to more specific terms: 732

Genes expressed here (106):
- achi (achintya): (adult stage, immunohistochemistry) PMID:12756170
- AGO3 (Argonaute 3): (adult stage, immunohistochemistry) PMID:21447556
- Akt (Akt kinase): (oogenesis stage S1, immunohistochemistry) PMID:15712201; (oogenesis stage S2, immunohistochemistry) PMID:15712201; 3 more
- alphaTub67C (alpha-Tubulin at 67C): (oogenesis stage S1, northern) PMID:2492961; (oogenesis stage S13D, northern) PMID:2492961; 22 more
- arx (asterix): (adult stage, immunohistochemistry) PMID:23913922; (adult stage, in situ reporter) PMID:23913922
- atl (atlastin): (oogenesis stage S6, immunohistochemistry) PMID:17030474; (oogenesis stage S5, immunohistochemistry) PMID:17030474
- Baldspot (baldspot): (oogenesis stage S12A, RNA in situ) PMID:17666430; (oogenesis stage S5, RNA in situ) PMID:17666430; 21 more
- bcd (bicoid): (oogenesis stage S14, RNA in situ) PMID:26883601; (adult stage, RNA in situ) PMID:26883601
- bond (james bond): (oogenesis stage S10, RNA in situ) PMID:18804373; (oogenesis stage S9, RNA in situ) PMID:18804373
- br (broad): (oogenesis stage S6, RNA in situ) PMID:15342510; (oogenesis stage S13A, RNA in situ) PMID:15342510; 18 more
- btz (barentsz): (oogenesis stage S8, western) PMID:11481346; (oogenesis stage S9, western) PMID:11481346; 9 more
- cad (caudal): (oogenesis, northern) PMID:16453641; (adult stage, northern) PMID:16453641
- Cdc45 (Cell division cycle 45): (oogenesis stage S10B, immunohistochemistry) PMID:11748144
- Cf2 (Chorion factor 2): (oogenesis, transcript expression) PMID:1411512; (adult stage, transcript expression) PMID:1411512
- CG11378 (uncharacterized protein): (oogenesis stage S9, RNA in situ) PMID:28610887; (oogenesis stage S10, RNA in situ) PMID:28610887
- CG14834 (uncharacterized protein): (oogenesis stage S10, RNA in situ) PMID:28610887; (oogenesis stage S9, RNA in situ) PMID:28610887
- clu (clueless): (oogenesis stage S8, immunohistochemistry) PMID:19638420; (oogenesis stage S6, immunohistochemistry) PMID:19638420; 3 more
- Cul2 (Cullin 2): (oogenesis, immunohistochemistry) PMID:26206612
- da (daughterless): (oogenesis stage S1, RNA in situ) PMID:8149916; (oogenesis stage S3, RNA in situ) PMID:8149916; 1 more
- Dbp73D (Dead box protein 73D): (adult stage, northern) PMID:1620603; (oogenesis, northern) PMID:1620603
- dec (defective chorion): (adult stage, northern) PMID:1699826; (oogenesis stage S10, northern) PMID:1699826
- Decay (Death executioner caspase related to Apopain/Yama): (adult stage, northern) PMID:10521468; (oogenesis, northern) PMID:10521468
- Delta (delta): (adult stage, immunohistochemistry) PMID:17010965; (oogenesis, immunohistochemistry) PMID:17010965
- Dronc (Death regulator Nedd2-like caspase): (adult stage, northern) PMID:10200258; (oogenesis, northern) PMID:10200258
- dsh (dishevelled): (oogenesis, RNA in situ) PMID:8149913; (adult stage, RNA in situ) PMID:8149913
- eca (eclair): (adult stage, immunohistochemistry) PMID:22554671
- ecd (ecdysoneless): (adult stage, immunohistochemistry) PMID:15128659; (oogenesis stage S10, immunohistochemistry) PMID:15128659
- EcR (Ecdysone receptor): (oogenesis, immunohistochemistry) PMID:19350016
- egg (eggless): (oogenesis stage S10, RNA in situ) PMID:18493619
- emc (extra macrochaetae): (oogenesis stage S3, RNA in situ) PMID:16026970; (oogenesis stage S5, RNA in situ) PMID:16026970; 4 more
- faf (fat facets): (oogenesis, immunohistochemistry) PMID:1295747
- Fak (Focal adhesion kinase): (adult stage, protein expression) PMID:10611323; (oogenesis stage S2, protein expression) PMID:10611323; 5 more
- fs(1)K10 (female sterile (1) K10): (gastrula stage, RNA in situ) PMID:16453754; (embryonic stage 4, RNA in situ) PMID:16453754; 5 more
- fu (fused): (adult stage, immunohistochemistry) PMID:12163413; (adult stage, RNA in situ) PMID:12163413
- glob1 (globin 1): (oogenesis stage S13, immunohistochemistry) PMID:27503269; (oogenesis stage S13B, RNA in situ) PMID:27503269; 44 more
- grh (grainy head): (oogenesis, RT-PCR) PMID:20599892
- Gyc32E (Guanylyl cyclase at 32E): (oogenesis stage S10, RNA in situ) PMID:11061421
- H (Hairless): (oogenesis, immunohistochemistry) PMID:10559498
- Hsp70Bb (Heat shock protein 70 Bb): (adult stage, in situ reporter) PMID:6418386; (oogenesis, in situ reporter) PMID:6418386
- ImpL2 (Ecdysone-inducible gene L2): (oogenesis stage S10, RNA in situ) PMID:28610887; (oogenesis stage S9, RNA in situ) PMID:28610887
- jvl (javelin-like): (oogenesis, immunohistochemistry) PMID:21989913
- KCNQ (KCNQ potassium channel): (adult stage, RNA in situ) PMID:16267222
- kek1 (kekkon 1): (oogenesis stage S3, in situ reporter) PMID:10102272; (oogenesis stage S2, in situ reporter) PMID:10102272; 4 more
- kel (kelch): (oogenesis, protein expression) PMID:8453663; (adult stage, protein expression) PMID:8453663
- Khc (Kinesin heavy chain): (oogenesis, immunohistochemistry) PMID:12225672
- Kots (Kotsubu): (adult stage, RNA in situ) PMID:22252300
- l(2)gl (lethal (2) giant larvae): (adult stage, immunohistochemistry) PMID:15621528; (oogenesis, immunohistochemistry) PMID:15621528
- lark (lark): (adult stage, immunohistochemistry) PMID:10570470; (oogenesis, immunohistochemistry) PMID:10570470
- larp (La related protein): (oogenesis, immunohistochemistry) PMID:27053724; (adult stage, immunohistochemistry) PMID:27053724
- Larp7 (La related protein 7): (adult stage, immunohistochemistry) PMID:22379134
- lin-52 (lin-52): (adult stage, in situ reporter) PMID:22688510
- Lis-1 (Lissencephaly-1): (oogenesis stage S6, RNA in situ) PMID:10498683; (oogenesis stage S7, RNA in situ) PMID:10498683; 12 more
- loj (logjam): (adult stage, immunohistochemistry) PMID:22554671
- mod (modulo): (oogenesis stage S13C, RNA in situ) PMID:12834864; (oogenesis stage S4, RNA in situ) PMID:12834864; 20 more
- Mos (Mos oncogene): (oogenesis stage S10, RNA in situ) PMID:14711418; (oogenesis stage S12A, RNA in situ) PMID:14711418; 16 more
- Mrtf (Myocardin-related transcription factor): (adult stage, immunohistochemistry) PMID:15239956; (oogenesis stage S9, immunohistochemistry) PMID:15239956
- msk (moleskin): (adult stage, immunohistochemistry) PMID:23885126
- Myo61F (Myosin 61F): (oogenesis, western) PMID:7589814
- nahoda (nahoda): (oogenesis stage S9, RNA in situ) PMID:28610887; (oogenesis stage S10, RNA in situ) PMID:28610887
- Nep2 (Neprilysin 2): (oogenesis stage S10, RNA in situ) PMID:28610887; (oogenesis stage S9, RNA in situ) PMID:28610887
- Nup154 (Nucleoporin 154kD): (oogenesis, northern) PMID:10511559; (adult stage, immunohistochemistry) PMID:9732281; 2 more
- orb2 (orb2): (oogenesis stage S3, immunohistochemistry) PMID:21900268; (oogenesis stage S4, immunohistochemistry) PMID:21900268; 5 more
- Orc2 (Origin recognition complex subunit 2): (oogenesis stage S10B, immunohistochemistry) PMID:11748144
- Orc3 (Origin recognition complex subunit 3): (oogenesis stage S9, RNA in situ) PMID:28610887; (oogenesis stage S10, RNA in situ) PMID:28610887
- Orc5 (Origin recognition complex subunit 5): (oogenesis stage S10B, immunohistochemistry) PMID:11748144
- osk (oskar): (adult stage, protein expression) PMID:9053311; (oogenesis, protein expression) PMID:9053311
- otu (ovarian tumor): (oogenesis stage S1, in situ reporter) PMID:1511891; (adult stage, RT-PCR) PMID:15056611; 19 more
- p24-1 (p24-related-1): (adult stage, immunohistochemistry) PMID:22554671
- p24-2 (p24-related-2): (adult stage, immunohistochemistry) PMID:22554671
- pav (pavarotti): (adult stage, in situ reporter) PMID:11865028; (adult stage, immunohistochemistry) PMID:11865028
- Pc (Polycomb): (adult stage, immunohistochemistry) PMID:8095152; (oogenesis stage S2, immunohistochemistry) PMID:8095152; 1 more
- Pdcd4 (Programmed cell death 4): (adult stage, RNA in situ) PMID:22252300
- pit (pitchoune): (oogenesis stage S5, RNA in situ) PMID:9716523; (oogenesis stage S8, RNA in situ) PMID:9716523; 19 more
- PolQ (DNA polymerase theta): (adult stage, western) PMID:15961355
- porin (porin): (oogenesis stage S10, RNA in situ) PMID:28610887; (oogenesis stage S9, RNA in situ) PMID:28610887
- Prip (prip): (adult stage, RNA in situ) PMID:22252300
- Psa (Puromycin sensitive aminopeptidase): (oogenesis stage S2, immunohistochemistry) PMID:11819115; (oogenesis stage S1, immunohistochemistry) PMID:11819115; 3 more
- psd (palisade): (oogenesis stage S9, RNA in situ) PMID:28610887; (oogenesis stage S10, RNA in situ) PMID:28610887
- psidin (phagocyte signaling impaired): (oogenesis stage S9, RNA in situ) PMID:21406550; (oogenesis stage S9, immunohistochemistry) PMID:21406550
- Pxt (Peroxinectin-like): (oogenesis, RNA in situ) PMID:18216169
- Rala (Ras-like protein A): (oogenesis stage S9, RNA in situ) PMID:18552769
- shu (shutdown): (oogenesis stage S1, RNA in situ) PMID:10978289; (oogenesis, immunohistochemistry) PMID:22902557; 3 more
- Skp2 (S-phase kinase-associated protein 2): (oogenesis stage S9, RNA in situ) PMID:28610887; (oogenesis stage S10, RNA in situ) PMID:28610887
- snk (snake): (oogenesis stage S14, western) PMID:20638387
- Snoo (Sno oncogene): (oogenesis stage S2, RNA in situ) PMID:17507396; (oogenesis stage S4, RNA in situ) PMID:17507396; 2 more
- Spase22-23 (Spase 22/23-subunit): (oogenesis stage S9, RNA in situ) PMID:28610887; (oogenesis stage S10, RNA in situ) PMID:28610887
- spn-E (spindle E): (oogenesis stage S7, RNA in situ) PMID:7590230; (oogenesis stage S11, RNA in situ) PMID:7590230; 8 more
- sqd (squid): (oogenesis stage S12C, RT-PCR) PMID:11879639; (oogenesis stage S12B, RT-PCR) PMID:11879639; 16 more
- sqh (spaghetti squash): (oogenesis stage S6, immunohistochemistry) PMID:17656094; (oogenesis stage S3, immunohistochemistry) PMID:17656094; 6 more
- Su(var)2-10 (Suppressor of variegation 2-10): (oogenesis stage S12C, RNA in situ) PMID:10095110; (oogenesis stage S13D, RNA in situ) PMID:10095110; 11 more
- Su(var)3-9 (Suppressor of variegation 3-9): (oogenesis, RNA in situ) PMID:18493619; (oogenesis, RT-PCR) PMID:18493619
- swa (swallow): (oogenesis stage S3, northern) PMID:3145902; (oogenesis stage S10A, northern) PMID:3145902; 20 more
- tapas (tapas): (adult stage, immunohistochemistry) PMID:25287931; (adult stage, in situ reporter) PMID:25287931
- TER94 (Transitional endoplasmic reticulum 94): (adult stage, immunohistochemistry) PMID:10656772; (oogenesis stage S1, immunohistochemistry) PMID:10656772
- tho2 (tho2): (oogenesis, immunohistochemistry) PMID:27036967; (adult stage, immunohistochemistry) PMID:27036967
- thoc7 (thoc7): (oogenesis, immunohistochemistry) PMID:27036967; (adult stage, immunohistochemistry) PMID:27036967
- Tsp66E (Tetraspanin 66E): (adult stage, RNA in situ) PMID:23068610; (oogenesis, RNA in situ) PMID:23068610
- Tsp74F (Tetraspanin 74F): (oogenesis, RNA in situ) PMID:23068610; (adult stage, RNA in situ) PMID:23068610
- usp (ultraspiracle): (oogenesis, immunohistochemistry) PMID:19350016
- vas (vasa): (adult stage, immunohistochemistry) PMID:2119289; (oogenesis, immunohistochemistry) PMID:2119289
- Vha16-1 (Vacuolar H[+] ATPase 16kD subunit 1): (oogenesis stage S2, western) PMID:11206329; (oogenesis stage S3, western) PMID:11206329; 5 more
- vis (vismay): (adult stage, immunohistochemistry) PMID:12756170
- wde (windei): (oogenesis, immunohistochemistry) PMID:19750210
- Yp3 (Yolk protein 3): (oogenesis stage S9, RNA in situ) PMID:28610887; (oogenesis stage S10, RNA in situ) PMID:28610887
- zld (zelda): (adult stage, RNA in situ) PMID:18931655
- zpg (zero population growth): (oogenesis stage S7, immunohistochemistry) PMID:11973283; (adult stage, immunohistochemistry) PMID:11973283; 1 more

Structure: egg chamber
Female germline cyst that forms as the 16-cell cyst moves posteriorly through the germarium, becoming encapsulated in follicle cells (Spradling, 1993). Its formation is completed in germarium region 3, where it buds off from the germarium and progresses posteriorly along the ovariole (Spradling, 1993, Reichmann and Ephrussi, 2001).
Identifier: FBbt:00004894
Synonyms: follicle; germarium derived egg chamber
Parent terms: is a female germline cyst
Child terms with annotated genes: nurse cell (392); oocyte (430); follicle cell (444); oocyte associated follicular epithelium (70); nurse cell associated follicular epithelium (22)
